Organism: Homo sapiens
Source: Gene Ontology annotations
Aspect: cellular component
Evidence codes: IBA biological aspect of ancestor; IEA electronic annotation; IPI physical interaction

Genes annotated directly (3):
- MAGOH (mago homolog, exon junction complex subunit): part of, IPI PMID:12781131; IBA; IEA
- MAGOHB (mago homolog B, exon junction complex subunit): part of, IPI PMID:25416956; IBA; IEA
- RBM8A (RNA binding motif protein 8A): part of, IPI PMID:12781131; IPI PMID:25416956

GO term: exon-exon junction subcomplex mago-y14
Component of the core exon-exon-junction complex (EJC). Fairly conserved in eukaryotes; in Drosophila, consists of the Mago and Y14 (tsunagi) gene products. Important for coupling nuclear and cytoplasmic events in gene expression. Inhibits the ATPase activity of eIF4AIII (Q9VHS8) to ensure a stable association of the EJC core with the mRNA.
Identifier: GO:1990501
Synonyms: exon junction subcomplex MAGOH-Y14; MGN-RBM8A complex
Parent terms: is a exon-exon junction complex; is a ATPase inhibitor complex
